# osteoclast differentiation

Organism: Homo sapiens
Source: Gene Ontology annotations
Aspect: biological process
Evidence codes: IBA biological aspect of ancestor; IDA direct assay; IEA electronic annotation; IGI genetic interaction; IMP mutant phenotype; ISS sequence or structural similarity; NAS non-traceable author statement

The process in which a relatively unspecialized monocyte acquires the specialized features of an osteoclast. An osteoclast is a specialized phagocytic cell associated with the absorption and removal of the mineralized matrix of bone tissue.

Genes annotated directly (22):
- BMP2 (bone morphogenetic protein 2): involved in, IMP (occurs in mesenchymal stem cell of the bone marrow) PMID:27860183
- CSF1 (colony stimulating factor 1): involved in, IDA PMID:16995821; IDA PMID:18606301; IBA; IEA
- CSF1R (colony stimulating factor 1 receptor): involved in, ISS; IBA; IEA
- EFNA2 (ephrin A2): involved in, ISS; IBA; IEA
- FOXP1 (forkhead box P1): involved in, IDA PMID:18799727
- GAB2 (GRB2 associated binding protein 2): involved in, IMP PMID:15750601
- IGSF23 (immunoglobulin superfamily member 23): involved in, IDA PMID:31560140
- IL20 (interleukin 20): involved in, NAS PMID:30319661
- IL20RA (interleukin 20 receptor subunit alpha): involved in, NAS PMID:30319661
- IL20RB (interleukin 20 receptor subunit beta): involved in, NAS PMID:30319661
- ITGA9 (integrin subunit alpha 9): involved in, IMP PMID:16995821
- ITGB1 (integrin subunit beta 1): involved in, IGI with ITGA9 PMID:16995821; IEA
- MAPK14 (mitogen-activated protein kinase 14): involved in, ISS
- OSCAR (osteoclast associated Ig-like receptor): acts upstream of or within, IMP PMID:21841309 | involved in, IBA
- OSTM1 (osteoclastogenesis associated transmembrane protein 1): involved in, IBA
- SBNO2 (strawberry notch homolog 2): involved in, IBA
- SLC4A2 (solute carrier family 4 member 2): involved in, IMP PMID:34668226
- SRC (SRC proto-oncogene, non-receptor tyrosine kinase): involved in, ISS (part of bone resorption)
- TNFRSF11A (TNF receptor superfamily member 11a): involved in, IMP PMID:18606301; IEA
- TNFSF11 (TNF superfamily member 11): involved in, IDA PMID:16995821; IDA PMID:18606301; NAS PMID:9568710; ISS
- TREM2 (triggering receptor expressed on myeloid cells 2): acts upstream of or within, IMP PMID:21841309 | involved in, IMP PMID:12925681
- TYROBP (transmembrane immune signaling adaptor TYROBP): acts upstream of or within, IMP PMID:21841309 | involved in, IEA

Genes annotated directly: involved in, ISS; IEA (6):
FARP2 GPR183 EPHA2 GLO1 SNX10 DCSTAMP

Genes annotated directly: involved in, IEA (6):
TFRC, SPI1, TRAF6, CCN4, IREB2, TF

Complexes and other annotated entities (1):
- Interleukin-20 receptor-ligand Type 1 complex: involved in, NAS PMID:30319661

Further genes annotated to more specific terms (7):
ANXA2 ATP6AP1 CD81 OCSTAMP P2RX5 SH3PXD2A TCTA

Identifier: GO:0030316
Synonyms: osteoclast cell differentiation
Parent terms: is a myeloid leukocyte differentiation
Child terms with annotated genes: osteoclast development (4); multinuclear osteoclast differentiation (6)
